Pathway: BIOCARTA_FCER1_PATHWAY
Species: Rattus norvegicus
Database: MSigDB C2, Enrichment Map gene sets
Note: members projected from human orthologs

Genes (33):
Mapk8, Fcer1a, Raf1, Nfatc4, Vav1, Hras, Lyn, Pik3cg, Grb2, Ms4a2, Ppp3cb, Syk, Plcg1, Nfatc2, Pak2, Prkcb, Elk1, Map2k1, Sos1, Jun, Map2k4, Fos, Pla2g4a, Map3k1, Map2k7,
Btk, Nfatc3, Pik3r1, Shc1, Ppp3ca, Ppp3cc, Mapk1, Mapk3
